# C9

Organism: Homo sapiens
Source: miEAA, NPInter mature

microRNAs (20):
- hsa-miR-4770
- hsa-miR-890
- hsa-miR-143-3p
- hsa-miR-212-5p
- hsa-miR-363-3p
- hsa-miR-892a
- hsa-miR-646
- hsa-miR-6088
- hsa-miR-1301-3p
- hsa-miR-378b
- hsa-miR-505-3p
- hsa-miR-885-3p
- hsa-miR-378a-3p
- hsa-miR-132-3p
- hsa-miR-96-3p
- hsa-miR-422a
- hsa-miR-493-3p
- hsa-miR-1271-5p
- hsa-miR-378c
- hsa-miR-182-3p
